Organism: Homo sapiens
Source: miEAA, GO Annotations indirect mature

microRNAs (324):
hsa-let-7a-2-3p, hsa-let-7b-5p, hsa-let-7d-3p, hsa-let-7g-3p, hsa-miR-10a-5p, hsa-miR-10b-5p, hsa-miR-1205, hsa-miR-1206, hsa-miR-1225-5p, hsa-miR-124-3p, hsa-miR-1245b-5p, hsa-miR-1247-3p, hsa-miR-1257, hsa-miR-125a-3p, hsa-miR-125b-5p, hsa-miR-1262, hsa-miR-1273h-5p, hsa-miR-1281, hsa-miR-1285-3p, hsa-miR-1295b-3p, hsa-miR-1304-3p, hsa-miR-1306-5p, hsa-miR-1307-3p, hsa-miR-1343-3p, hsa-miR-137-3p,
hsa-miR-142-5p, hsa-miR-148b-3p, hsa-miR-149-3p, hsa-miR-149-5p, hsa-miR-150-5p, hsa-miR-15a-3p, hsa-miR-16-5p, hsa-miR-1827, hsa-miR-183-3p, hsa-miR-183-5p, hsa-miR-185-5p, hsa-miR-186-3p, hsa-miR-1908-3p, hsa-miR-190a-3p, hsa-miR-1910-3p, hsa-miR-192-5p, hsa-miR-193b-3p, hsa-miR-196a-3p, hsa-miR-196a-5p, hsa-miR-19a-3p, hsa-miR-203a-3p, hsa-miR-2053, hsa-miR-211-3p, hsa-miR-215-5p, hsa-miR-218-5p,
hsa-miR-23a-5p, hsa-miR-23b-5p, hsa-miR-24-1-5p, hsa-miR-24-2-5p, hsa-miR-24-3p, hsa-miR-2467-3p, hsa-miR-25-3p, hsa-miR-26b-5p, hsa-miR-27a-3p, hsa-miR-2861, hsa-miR-296-3p, hsa-miR-30a-5p, hsa-miR-30b-3p, hsa-miR-30c-1-3p, hsa-miR-30c-2-3p, hsa-miR-3120-3p, hsa-miR-3122, hsa-miR-3135a, hsa-miR-3142, hsa-miR-3148, hsa-miR-3154, hsa-miR-3155a, hsa-miR-3155b, hsa-miR-3165, hsa-miR-3185,
hsa-miR-3187-5p, hsa-miR-3190-3p, hsa-miR-32-5p, hsa-miR-320a-3p, hsa-miR-330-3p, hsa-miR-337-3p, hsa-miR-339-5p, hsa-miR-340-5p, hsa-miR-346, hsa-miR-34a-5p, hsa-miR-3609, hsa-miR-3612, hsa-miR-363-3p, hsa-miR-3665, hsa-miR-367-3p, hsa-miR-3672, hsa-miR-3689a-3p, hsa-miR-3689b-3p, hsa-miR-3689c, hsa-miR-3714, hsa-miR-376a-3p, hsa-miR-376b-3p, hsa-miR-377-5p, hsa-miR-378a-5p, hsa-miR-383-3p,
hsa-miR-3911, hsa-miR-3913-5p, hsa-miR-3914, hsa-miR-3929, hsa-miR-3935, hsa-miR-410-3p, hsa-miR-424-3p, hsa-miR-4257, hsa-miR-4284, hsa-miR-4318, hsa-miR-4330, hsa-miR-4418, hsa-miR-4421, hsa-miR-4422, hsa-miR-4428, hsa-miR-4432, hsa-miR-4434, hsa-miR-4452, hsa-miR-4456, hsa-miR-4457, hsa-miR-4470, hsa-miR-4475, hsa-miR-4478, hsa-miR-4485-5p, hsa-miR-4501,
hsa-miR-450a-1-3p, hsa-miR-4516, hsa-miR-4531, hsa-miR-4537, hsa-miR-454-5p, hsa-miR-455-3p, hsa-miR-4635, hsa-miR-4638-5p, hsa-miR-4649-3p, hsa-miR-4659a-5p, hsa-miR-4659b-5p, hsa-miR-4665-3p, hsa-miR-4668-5p, hsa-miR-4676-5p, hsa-miR-4680-5p, hsa-miR-4681, hsa-miR-4685-5p, hsa-miR-4699-3p, hsa-miR-4701-3p, hsa-miR-4709-3p, hsa-miR-4717-5p, hsa-miR-4722-5p, hsa-miR-4728-5p, hsa-miR-4736, hsa-miR-4738-3p,
hsa-miR-4743-5p, hsa-miR-4759, hsa-miR-4761-5p, hsa-miR-4766-5p, hsa-miR-4767, hsa-miR-4768-3p, hsa-miR-4768-5p, hsa-miR-4772-3p, hsa-miR-4776-3p, hsa-miR-4786-5p, hsa-miR-4793-3p, hsa-miR-4794, hsa-miR-484, hsa-miR-485-5p, hsa-miR-490-3p, hsa-miR-498-5p, hsa-miR-5001-3p, hsa-miR-500a-3p, hsa-miR-500a-5p, hsa-miR-501-3p, hsa-miR-5011-5p, hsa-miR-502-3p, hsa-miR-508-5p, hsa-miR-509-3-5p, hsa-miR-509-5p,
hsa-miR-513a-5p, hsa-miR-5186, hsa-miR-5189-5p, hsa-miR-520g-3p, hsa-miR-520h, hsa-miR-526b-5p, hsa-miR-541-3p, hsa-miR-548a-5p, hsa-miR-548ab, hsa-miR-548ad-5p, hsa-miR-548ae-5p, hsa-miR-548ah-5p, hsa-miR-548aj-5p, hsa-miR-548ak, hsa-miR-548am-5p, hsa-miR-548ap-5p, hsa-miR-548aq-5p, hsa-miR-548ar-5p, hsa-miR-548as-5p, hsa-miR-548au-5p, hsa-miR-548av-5p, hsa-miR-548ay-5p, hsa-miR-548b-5p, hsa-miR-548bb-5p, hsa-miR-548c-3p,
hsa-miR-548c-5p, hsa-miR-548d-5p, hsa-miR-548e-5p, hsa-miR-548f-5p, hsa-miR-548g-5p, hsa-miR-548h-5p, hsa-miR-548i, hsa-miR-548j-5p, hsa-miR-548k, hsa-miR-548l, hsa-miR-548o-5p, hsa-miR-548w, hsa-miR-548x-5p, hsa-miR-548y, hsa-miR-551b-5p, hsa-miR-552-3p, hsa-miR-5571-5p, hsa-miR-559, hsa-miR-5590-3p, hsa-miR-5590-5p, hsa-miR-5681a, hsa-miR-5699-3p, hsa-miR-5703, hsa-miR-5704, hsa-miR-574-3p,
hsa-miR-575, hsa-miR-576-3p, hsa-miR-577, hsa-miR-578, hsa-miR-6077, hsa-miR-6086, hsa-miR-6089, hsa-miR-612, hsa-miR-6124, hsa-miR-615-3p, hsa-miR-642a-3p, hsa-miR-642b-3p, hsa-miR-643, hsa-miR-649, hsa-miR-6499-3p, hsa-miR-650, hsa-miR-6511a-5p, hsa-miR-6511b-5p, hsa-miR-6512-3p, hsa-miR-6513-5p, hsa-miR-6516-5p, hsa-miR-654-5p, hsa-miR-660-3p, hsa-miR-661, hsa-miR-664a-5p,
hsa-miR-665, hsa-miR-6720-5p, hsa-miR-6721-5p, hsa-miR-6732-3p, hsa-miR-6735-3p, hsa-miR-6736-5p, hsa-miR-6741-3p, hsa-miR-6742-3p, hsa-miR-6746-5p, hsa-miR-6749-5p, hsa-miR-6758-5p, hsa-miR-6771-5p, hsa-miR-6774-5p, hsa-miR-6778-3p, hsa-miR-6779-5p, hsa-miR-6780a-5p, hsa-miR-6783-3p, hsa-miR-6785-5p, hsa-miR-6788-5p, hsa-miR-6791-3p, hsa-miR-6799-5p, hsa-miR-6807-5p, hsa-miR-6808-5p, hsa-miR-6811-5p, hsa-miR-6817-3p,
hsa-miR-6823-5p, hsa-miR-6829-3p, hsa-miR-6830-5p, hsa-miR-6832-3p, hsa-miR-6833-3p, hsa-miR-6833-5p, hsa-miR-6834-3p, hsa-miR-6836-3p, hsa-miR-6837-5p, hsa-miR-6849-3p, hsa-miR-6852-5p, hsa-miR-6856-3p, hsa-miR-6856-5p, hsa-miR-6858-3p, hsa-miR-6860, hsa-miR-6864-3p, hsa-miR-6873-3p, hsa-miR-6883-3p, hsa-miR-6883-5p, hsa-miR-6884-5p, hsa-miR-6888-5p, hsa-miR-6890-3p, hsa-miR-6893-5p, hsa-miR-7106-5p, hsa-miR-7110-3p,
hsa-miR-7113-5p, hsa-miR-7114-5p, hsa-miR-7160-5p, hsa-miR-761, hsa-miR-766-3p, hsa-miR-766-5p, hsa-miR-7703, hsa-miR-7705, hsa-miR-7845-5p, hsa-miR-7847-3p, hsa-miR-7977, hsa-miR-802, hsa-miR-8054, hsa-miR-8064, hsa-miR-8065, hsa-miR-8080, hsa-miR-877-3p, hsa-miR-887-5p, hsa-miR-92a-3p, hsa-miR-92b-3p, hsa-miR-93-3p, hsa-miR-939-3p, hsa-miR-940, hsa-miR-96-5p

microRNA set: methylosome (GO:0034709)
